# OAC-M5.1

Organism: Homo sapiens
Source: Enrichr library DepMap CRISPR GeneDependency CellLines 2023
Set type: genes whose CRISPR knockout reduces the fitness of a cancer cell line
Resource: https://depmap.org/

Genes (462):
PRORP PIGS SSBP1 TUBE1 EDC4 RIPK3 CHTF8 ABHD11 MRPL23 TRIM43 MRM2 MTRF1L ALAD MRPS27 COXFA4 UAP1 NFAT5 SNRPD3 WDR36 PTMS COX6C MICOS10 SURF4 LST1 MRPL40
FASTKD5 YIPF3 NSUN4 RNF40 IMPDH2 NXT1 OLA1 KRTAP21-1 SLC7A1 EZH2 GOLGA6D YEATS2 KRTAP5-3 INTS4 UBE2V1 UQCRB OR4D9 UTP14A MEN1 MRPL19 DPH2 PIAS1 HNRNPA3 COX14 SLC3A2
UQCR10 DDX28 PRCC RTTN AHCYL1 DNLZ PPARGC1B RRN3 KLF16 SLC16A1 TEN1 HIGD2A MRPS30 OR4K1 HARS2 POLR1G HSD17B10 SLIRP GOLGA8N WAPL DNAJB12 MARCHF5 ZFC3H1 LENG1 UCHL5
IER3IP1 TRERF1 TWNK DOT1L FARS2 RABGEF1 C1QBP RAD51B PHF12 CPOX KPNA2 MRPS6 CMC1 TIMM8A TEDC1 BRI3 MRPL12 IBA57 SLC25A38 CTC1 CA5A SVBP MT2A TYW1B GFM1
GPATCH8 HDAC1 MZT2A MRPS17 FANCI KLHDC3 ADK TSPYL1 CTAGE9 CITED2 MRPS25 ADAT3 RRAGC RAB10 TOX4 ATIC SLC25A26 DRG1 GLS SUMO2 CXADR SEPHS2 OR4N2 ADRM1 RPL23A
CUL2 SMARCA4 COASY PLEKHM1 SPAG5 NDUFS2 GART INTS15 ORC3 POTEH THAP5 DPH1 DARS2 RPL36A SPATA31A7 SLC25A5 MSL1 AURKAIP1 LCE1F LIPT1 NARS2 RPL13A RELA IMMT UBB
DDX1 SLC25A1 PC EP300 CDK6 SPRR1B ZNF593 CCDC51 FAM204A H3C4 KMT2D ARMC5 CORO6 MRPS15 DPY30 RBM10 KMT5B MRPS26 MRPS33 CDIN1 TPRKB RPL7L1 MRPL15 TMEM11 POM121
DNAJB6 BTG1 CEND1 PIGH CNOT7 TUBD1 PRAMEF20 GGT1 DNTTIP1 ALDOC HDAC2 MRPL11 PSTK OR1E2 HNRNPA1 SLC16A6 MXRA7 HJV ALAS1 PARVA MRPL9 TXNRD1 PGP NISCH LGALS9
IGF1R SLC20A1 LRRC37A2 WDR70 G6PD NUTM2A CAD EAF1 UBA6 MRPL58 NME2 HAPLN2 SETDB1 RPL21 PHF23 CENPP PTCD1 EXOC4 ISYNA1 COX19 NDUFA2 KRTCAP2 TRMT10C IGLON5 EEFSEC
SUZ12 MCMBP ZC3H10 TUFM HNRNPA1L2 GATAD2A ACTR5 PDE12 CDS2 POTEM EIF5AL1 PNISR PDCD5 FOXO3 MRPL51 AGAP9 LCE1B TEDC2 CFDP1 EIF3L TMX2 CDCA3 RFK CCDC12 FPGS
COA3 ARID4B MEAF6 ITPK1 BIRC6 HK2 RPL6 CEP85 AIFM1 NFRKB SLC4A7 DCP2 MRPL2 ZNF468 NAA30 PTTG1 COX5B LGALS9B GADD45GIP1 MRPS9 SCYL1 NDUFA6 ITM2B VPS4A MRPL20
ANKRD11 GPI PDGFRA YWHAG CEP350 STK40 MPV17L2 PIK3CA CAND1 USE1 ERAL1 NOA1 H2AC8 ENO1 MRPS18B ALG10B CD2BP2 GOLGA8R MRPL47 SMG1 SDHB MIOS SDHAF2 TMSB10 EIF3K
PRAMEF18 MRPL28 NDUFB4 RCC1L SRRM2 POLR3D ZNF143 MRPS2 METTL17 TRUB2 EEF1A1 MRPL24 PRDX2 XRCC2 NDUFV1 MRPS35 VOPP1 COQ7 NPM1 RPL35A MRPL50 DHRS13 EARS2 SLC7A5 DLD
ZC3H3 YWHAZ NDUFA13 CXXC1 ATP23 MTFMT SNRPA C9orf78 SMG8 RPIA PRDM10 MRPL42 DHX30 LLPH NAA35 COA5 SPCS1 SLC25A22 DHODH RNF123 QRSL1 ADSS2 FBXO28 TKT LIAS
LEMD2 GATAD1 CITED4 CEP43 SLC38A2 TPK1 GOT2 CEP55 OR2L5 AARS2 NDUFB1 WARS2 RPL15 PDS5A EIF5B MRPL3 RMND1 DLST RARS2 FCGR1A UQCC3 BSG NCOR1 GPAT2 NDUFS1
GMNN SINHCAF HUS1 PRRC2A RNASEH2A MRPL17 RPS2 MRPL18 MRPL54 GCSH SLC30A9 KIF18B PFAS FBXO11 WAC UMPS KRT8 MRPL14 CWC25 FURIN NUP188 IPPK PRKAR1A PRUNE1 TAF13
MRPL22 MAPK14 PPCDC H3C11 PARS2 FBLIM1 UXS1 BOLA3 PPCS STARD7 COX10 PTBP1 PSMG1 VPS16 RPS10 LUC7L2 ABHD17A COA7 HECTD1 COX6B1 EIF1AY EED C18ORF21 RPSA GATC
NDE1 RSRC2 KIF14 EXTL3 LCE2C SMARCD1 MRPL46 NAMPT MRPL16 TEFM AMY2A HEXIM1 CIT COX11 KEAP1 SAP130 ATAD5 XYLT2 WSB2 OR4C46 STN1 LSM12 HMBS MIX23 ATP2B1
B3GAT3 MIMS1 MRPS18C ZNHIT1 ALG10 INTS14 ANAPC13 EMC1 GLRX5 YME1L1 ZNF273 LARS2
